# SELENIUM

Organism: Homo sapiens
Source: DGIdb

Targets (17):
- DNMT1 (DNA methyltransferase 1): NCI
- GJA1 (gap junction protein alpha 1): NCI
- PRL (prolactin): NCI
- ADA (adenosine deaminase): NCI
- SLC2A1 (solute carrier family 2 member 1): NCI
- IL6 (interleukin 6): NCI
- FASN (fatty acid synthase): NCI
- OGG1 (8-oxoguanine DNA glycosylase): NCI
- MAPK3 (mitogen-activated protein kinase 3): NCI
- MT1H (metallothionein 1H): NCI
- ALOX5 (arachidonate 5-lipoxygenase): NCI
- GAPDH (glyceraldehyde-3-phosphate dehydrogenase): NCI
- BCL2 (BCL2 apoptosis regulator): NCI
- HMOX1 (heme oxygenase 1): NCI
- GSR (glutathione-disulfide reductase): NCI
- KLK3 (kallikrein related peptidase 3): NCI
- PIK3CG (phosphatidylinositol-4,5-bisphosphate 3-kinase catalytic subunit gamma): NCI
